panuveitis
Homo sapiens, Harmonizome dataset DISEASES Text-mining Gene-Disease Association Evidence Scores

Set type: disease
Association: gene-disease associations from automated text-mining of biomedical literature
Measurement: association by text-mining

Genes (168):
MRAP, SAG, HLA-C, HLA-B, TNFRSF1B, RBP3, CYP11B1, NDEL1, CD4, HLA-A, TNF, CREG1, CD79A, UACA, C4B, ACE, TLR4, HLA-E, HNRNPH3, HLA-DPB1, MBP, GJB6, PHB2, BLTP1, IL2RA,
MICA, CD80, MINK1, CCL2, CAPZB, CTLA4, ICAM1, IL10, DYNLT1, CCR2, HLA-DQA1, SLC44A2, CRP, IL1A, DEK, CRYBB1, PRG2, IL1RN, LYZ, COTL1, NOD2, SERPINA1, TSPO, EDA, HLA-DRB1,
TNFRSF1A, NDUFB9, WDR11, PTPN22, TLR2, CD68, CXCR3, CCR5, BRDT, IL2, SRP72, VEGFA, B2M, CFH, ALB, CXCR1, LTA, CCL5, HACL2, SERPINB9, MIF, CXCL10, CAPN5, IK, TYR,
CCR1, SRPRA, PTPN12, TRAF5, OAT, PTPRD, SELL, HLA-DRB4, SYCN, UCHL1, HSPB1, DR1, CCL4, CD69, NLRP3, MIRLET7E, DSC1, DHCR7, MFF, IFNA1, CD163, OR10K2, TNFAIP3, FASLG, SPART,
SCYL1, PPA1, PITPNM1, IL2RB, CXCL8, SOCS5, LPIN1, ACOT13, B4GALNT2, DHX9, CA7, PDC, USH2A, CA8, PKD2, CISH, IVD, CLIC1, WDFY2, PMEL, CCNE1, NDUFA5, DAND5, PTGFR, PRDX4,
ANXA3, POMC, CCL19, PDIA3, GRB7, HLA-DQA2, CXCL11, BBS2, HHAT, B3GAT1, HSPA1B, MID2, ABCA4, OR10R2, HLA-DRB5, NME1, CCL22, SOCS3, TNFRSF21, PROCR, AHR, CD59, SRCIN1, CABIN1, DNTT,
CCL17, MOG, P4HB, MLLT1, MUC5B, LTF, EPHA4, SPG7, KRT8, MLANA, HSPA1A, APOH, LY96, VCAM1, CD276, CD7, PTPN11, CYP2R1
